Organism: Rattus norvegicus
Source: Alliance of Genome Resources disease annotations
Evidence codes: IEA electronic annotation

Associated genes (1):
- Apob (apolipoprotein B): implicated via orthology, IEA based on APOB (Hsa)

Disease: familial hypobetalipoproteinemia 1
A hypobetalipoproteinemia that has material basis in mutation in the APOB gene on chromosome 2p24.
Identifier: DOID:0111062
Synonyms: Abetalipoproteinemia, Normotriglyceridemic, Steinbert Type; Acanthocytosis with Hypobetalipoproteinemia; Apolipoprotein B Deficiencies; Apolipoprotein B Deficiency; Apolipoprotein B Deficiency Disease; Familial Hypobetalipoproteinemia, Apolipoprotein B
Parent terms: is a hypobetalipoproteinemia
